Organism: Bos taurus
Source: Gene Ontology annotations
Aspect: molecular function
Evidence codes: IEA electronic annotation; ISS sequence or structural similarity

Genes annotated directly (1):
- PGLYRP1: enables, IEA; ISS

Genes annotated directly: enables, IEA (6):
- LYSMD3 (LysM domain containing 3)
- NOD1 (nucleotide binding oligomerization domain containing 1)
- NOD2 (nucleotide binding oligomerization domain containing 2)
- PGLYRP2
- PGLYRP4
- ZG16 (zymogen granule protein 16)

GO term: peptidoglycan binding
Interacting selectively and non-covalently, in a non-covalent manner, with peptidoglycan, any of a class of glycoconjugates found in bacterial cell walls.
Identifier: GO:0042834
Parent terms: is a glycosaminoglycan binding
